Gene list: Retroperitoneal liposarcoma
Species: Homo sapiens
Database: Enrichr library Rare Diseases AutoRIF Gene Lists
Set type: genes associated with a disease
Resource: https://amp.pharm.mssm.edu/geneshot/

Genes (50):
- ABCB1 (ATP binding cassette subfamily B member 1)
- ABCC1 (ATP binding cassette subfamily C member 1 (ABCC1 blood group))
- ACD (ACD shelterin complex subunit and telomerase recruitment factor)
- ANG (angiogenin)
- ASL (argininosuccinate lyase)
- AURKA (aurora kinase A)
- BCR (BCR activator of RhoGEF and GTPase)
- CD34 (CD34 molecule)
- CD4 (CD4 molecule)
- CDC27 (cell division cycle 27)
- CDK4 (cyclin dependent kinase 4)
- CHAD (chondroadherin)
- CRP (C-reactive protein)
- DDIT3 (DNA damage inducible transcript 3)
- EFS (embryonal Fyn-associated substrate)
- EGFR (epidermal growth factor receptor)
- EWSR1 (EWS RNA binding protein 1)
- FPGS (folylpolyglutamate synthase)
- FUS (FUS DNA/RNA binding protein)
- GAA (alpha glucosidase)
- GALE (UDP-galactose-4-epimerase)
- GAN (gigaxonin)
- GEM (GTP binding protein overexpressed in skeletal muscle)
- HP (haptoglobin)
- IDE (insulin degrading enzyme)
- IGFN1 (immunoglobulin like and fibronectin type III domain containing 1)
- KIT (KIT proto-oncogene, receptor tyrosine kinase)
- KY (kyphoscoliosis peptidase)
- MAL (mal, T cell differentiation protein (MAL blood group))
- MARCO (macrophage receptor with collagenous structure)
- MDM2 (MDM2 proto-oncogene)
- MKI67 (marker of proliferation Ki-67)
- MSN (moesin)
- MYOD1 (myogenic differentiation 1)
- NRL (neural retina leucine zipper)
- NUCLEOLIN (nucleolin multifunctional protein)
- PML (PML nuclear body scaffold)
- POLE (DNA polymerase epsilon, catalytic subunit)
- POLI (DNA polymerase iota)
- PSD (pleckstrin and Sec7 domain containing)
- PTS (6-pyruvoyltetrahydropterin synthase)
- REN (renin)
- SRI (sorcin)
- STS (steroid sulfatase)
- TCL1A (TCL1 family AKT coactivator A)
- TES (testin LIM domain protein)
- TLE5 (TLE family member 5, transcriptional modulator)
- TOP2A (DNA topoisomerase II alpha)
- TP53 (tumor protein p53)
- ZIC1 (Zic family zinc finger 1)
